Organism: Homo sapiens
Source: Enrichr library DisGeNET
Set type: genes associated with a disease
Resource: https://www.disgenet.org

Genes (17):
MPEG1, MED29, SLC1A5, SLC6A19, SLC6A14, CLTRN, RPS27, HBFQTL2, G6PD, SEA, ACE2, IDUA, HBA2, HBQ1, SLC4A1, HBA1, TTK

Gene list: Hartnup Disease
